Organism: Pseudomonas aeruginosa PAO1
Source: Gene Ontology annotations
Aspect: molecular function
Evidence codes: IEA electronic annotation

Genes annotated directly (2):
- PA4330 (enoyl-CoA hydratase): enables, IEA
- fadB: enables, IEA

GO term: delta(3)-delta(2)-enoyl-CoA isomerase activity
Catalysis of the reactions: a (3Z)-enoyl-CoA = a 4-saturated (2E)-enoyl-CoA or a (3E)-enoyl-CoA = a 4-saturated (2E)-enoyl-CoA.
Identifier: GO:0004165
Synonyms: delta3-cis-delta2-trans-enoyl-CoA isomerase; delta3-delta2 enoyl-CoA isomerase activity
Parent terms: is a intramolecular oxidoreductase activity, transposing C=C bonds
